# Zbtb7b (zinc finger and BTB domain containing 7B)

Organism: Mus musculus
Source: ChIP-Atlas target genes
Method: ChIP-seq peaks within 1 kb of the transcription start site, averaged over public experiments; at most 1,000 genes are listed

Genes ranked by mean peak score (127):
Asmt Man2a2 Unkl Ncoa2 Uqcrh Lrrc41 Rap2a Limd2 Mbd3 Prr5l Fam193a Copg2 Gatad1 Vasp Sspn Panx1 Azin1 Socs7 Kif3c Stk24 Hnrnpa2b1 Cbx3 Spata24 Hectd1 Asxl1
Zyx Dmwd Satb1 N4bp3 Mpzl3 Slc39a3 Tent5c Dcaf11 Camta2 Kmt2a Cdk2ap1 Tbc1d10b Pdcd2l Nisch Mylpf Tgif2 Zc3h7b Sec62 Pmepa1 Ccdc107 Elp5 Ctdnep1 Spred1 Zfc3h1 Thap2
Rbl1 Tmem263 Fhl4 Bin2 Fbxo11 Minpp1 Bacc1 Fnip1 Dicer1 Lag3 Iqgap2 Ccdc102a Il2ra Pdia3 Galnt7 Catsper2 Zfp219 Stat5b Spag7 Slc12a4 Ptms Zfp580 Zfp217 Slc30a4 Perp
Camta1 Pik3ap1 Picalm Zfp710 Glul Wtap Synpo Hoxa11 Tgfb1 Rfx7 Sik2 Rps29 Tmem9b Zdhhc14 Rasal1 Phc3 Plscr3 Bltp2 Gnas Zbtb46 Map4 Far1 Crot Flot2 Atf1
Hmga1b Hmga1 Bbc3 N4bp2 Lpcat4 Sfr1 Prr12 Cacul1 Syngr1 Gpatch8 Golm2 Vamp4 Arf6 Lrrc8c Fasn Ell3 Atp8b2 Tab1 Patz1 Socs5 Prkag1 Ccdc88c Neurl4 2810408A11Rik Gata3
Runx3 Gzmb
